PD170524
Homo sapiens, Probes & Drugs

Targets (8):
- ELANE (elastase, neutrophil expressed): biochemical pActivity 4.9
- F2 (coagulation factor II, thrombin): cellular pActivity 5.0
- KLK14 (kallikrein related peptidase 14): cellular pActivity 5.7
- KLK5 (kallikrein related peptidase 5): covalent; biochemical pActivity 7.95; cellular pActivity 7.95
- KLK8 (kallikrein related peptidase 8): cellular pActivity 6.7
- KLKB1 (kallikrein B1): cellular pActivity 7.1
- PLAU (plasminogen activator, urokinase): cellular pActivity 4.1
- ST14 (ST14 transmembrane serine protease matriptase): biochemical pActivity 5.1
